Organism: Candida albicans SC5314
Source: Gene Ontology annotations
Aspect: cellular component
Evidence codes: IBA biological aspect of ancestor; IDA direct assay; IEA electronic annotation

Genes annotated directly (10):
- ABP1 (Abp1p): located in, IDA PMID:17431925 | is active in, IBA
- APL1: located in, IDA PMID:30890602
- CDC24 (Rho family guanine nucleotide exchange factor): located in, IEA
- CDC42 (Rho family GTPase): located in, IEA
- GSC1 (1,3-beta-glucan synthase): located in, IEA
- MSS4 (1-phosphatidylinositol-4-phosphate 5-kinase): located in, IDA PMID:22891265
- PAN1 (Pan1p): located in, IDA PMID:17431925
- RGA2 (Rga2p): located in, IDA PMID:17673907 | is active in, IBA
- SLA1 (cytoskeletal protein-binding protein): located in, IDA PMID:20383711
- SPA2 (Spa2p): located in, IDA PMID:18974864

Genes annotated directly: is active in, IBA (5):
MSB2, SSU81, BEM3, CAS4, RGD1

Further genes annotated to more specific terms (87):
- ABG1 (Abg1p)
- ACF2 (Acf2p)
- ACT1 (actin)
- ARC15 (Arc15p)
- ARP3 (actin-related protein 3)
- BEM1 (phosphatidylinositol-3-phosphate-binding protein)
- BNI1 (formin)
- BNI4 (Bni4p)
- BNR1 (Bnr1p)
- BOI2 (Boi2p)
- BUD2 (Bud2p)
- BUD5 (Ras family guanine nucleotide exchange factor)
- BUD6 (Bud6p)
- CAALFM_C106320WA (uncharacterized protein)
- CAALFM_C108840WA (uncharacterized protein)
- CAALFM_C114060WA (17-beta-hydroxysteroid dehydrogenase-like protein)
- CAALFM_C205040CA (uncharacterized protein)
- CAALFM_C207640WA (uncharacterized protein)
- CAALFM_C401950WA (F-actin-capping protein subunit beta)
- CAALFM_C600260WA (ubiquitin-conjugating protein)
- CAALFM_C600940CA (pheromone-regulated protein)
- CAALFM_CR07190WA (uncharacterized protein)
- CBK1 (serine/threonine protein kinase)
- CDC10 (septin)
- CDC11 (septin)
- CDC12 (septin)
- CDC3 (septin)
- CDC5 (polo kinase)
- CFL11 (Cfl11p)
- CMD1 (calmodulin)
- CRL1 (Rho family GTPase)
- CRN1 (Crn1p)
- CSC25 (Ras family guanine nucleotide exchange factor)
- CTA3 (Cta3p)
- CYK3 (Cyk3p)
- DNF2
- DRS2
- ENG1 (endo-1,3(4)-beta-glucanase)
- EXO70 (GTP-Rho binding exocyst subunit)
- EXO84 (exocyst subunit)
- FIG1 (Fig1p)
- FUS1 (Fus1p)
- GIN4 (protein kinase)
- GLC7 (type 1 serine/threonine-protein phosphatase catalytic subunit)
- HOF1 (formin-binding protein)
- HSL1 (protein kinase)
- INT1 (Int1p)
- IQG1 (Iqg1p)
- KAR9 (Kar9p)
- KIN2 (serine/threonine protein kinase)
- MEA1 (Mea1p)
- MLC1 (Mlc1p)
- MOB2 (Mob2p)
- MYO1 (myosin 1)
- MYO2 (myosin 2)
- MYO5 (myosin 5)
- NCE102 (Nce102p)
- NUM11
- PFY1 (profilin)
- PHR2 (1,3-beta-glucanosyltransferase)
- PRA1 (Pra1p)
- PRM1 (pheromone-regulated protein)
- RAS1 (Ras family GTPase)
- RAX2 (Rax2p)
- RGD3 (Rgd3p)
- RHO1 (Rho family GTPase)
- RHO2 (Rho family GTPase)
- RIM9 (Rim9p)
- RSR1 (Ras family GTPase)
- RVS161 (amphiphysin-like protein)
- RVS162 (Rvs162p)
- RVS167 (amphiphysin)
- SEC15 (Rab GTPase-binding exocyst subunit)
- SEC2 (guanine nucleotide exchange factor)
- SEC3 (GTP-Rho binding exocyst subunit)
- SEC4 (Rab family GTPase)
- SEC6 (SNARE-binding exocyst subunit)
- SEC8 (exocyst subunit)
- SEP7 (septin)
- SMT3 (SUMO family protein)
- SRD1 (Srd1p)
- SRV2 (adenylate cyclase-binding protein)
- TPM2 (tropomyosin)
- TUB4 (gamma-tubulin)
- WAL1 (actin-binding protein)
- XOG1 (glucan 1,3-beta-glucosidase)
- YPT31 (Rab family GTPase)

GO term: site of polarized growth
Any part of a cell where non-isotropic growth takes place.
Identifier: GO:0030427
Parent terms: is a cellular anatomical structure
Child terms with annotated genes: incipient cellular bud site (11); polarisome (4); hyphal tip (38); cellular bud tip (11); cellular bud neck (33); growing cell tip (25); mating projection tip (34)
